Organism: Mus musculus
Source: Mouse Genome Informatics, Mammalian Phenotype annotations of single-gene genotypes

Genes whose perturbation gives this phenotype (1):
- Drd2 (dopamine receptor D2): Drd2<tm1Ebo>/Drd2<tm1Ebo> PMID:9717839

Phenotype: abnormal melanotroph morphology
any structural anomaly of a cell of the intermediate pituitary that produces melanocyte stimulating hormone and other peptides from the post-translational processing of pro-opiomelanocortin (POMC)
Identifier: MP:0008324
Synonyms: abnormal melanocyte stimulating hormone secreting cell morphology; abnormal melanotrope morphology
Parent terms: is a abnormal pituitary intermediate lobe morphology
